Abnormal Lung Lobation
Homo sapiens, Harmonizome dataset DisGeNET Gene-Disease Associations

Defects in the formation of pulmonary lobules. (Human Phenotype Ontology, HP_0002101)

Link: https://www.disgenet.org/browser/0/1/0/C0685695
Set type: disease
Association: gene-disease associations curated from genetic association studies
Measurement: genetic association by data aggregation from genome-wide association and other genetic association studies

Genes (32):
AKT1, ALG9, ARVCF, BUB1, BUB1B, BUB3, CEP57, COMT, DHCR7, EMG1, FOXF1, FRAS1, FREM2, GDF1, GLI3, GP1BB, GPC3, GPC4, GRIP1, HIRA, HYLS1, JMJD1C, LBR, PTEN, PUF60,
RREB1, RSPO2, SEC24C, TBX1, TRIP13, UFD1, WNT3
